# response to corticosteroid

Organism: Macaca mulatta
Source: Gene Ontology annotations
Aspect: biological process
Evidence codes: IEA electronic annotation

Any process that results in a change in state or activity of a cell or an organism (in terms of movement, secretion, enzyme production, gene expression, etc.) as a result of a corticosteroid hormone stimulus. A corticosteroid is a steroid hormone that is produced in the adrenal cortex. Corticosteroids are involved in a wide range of physiologic systems such as stress response, immune response and regulation of inflammation, carbohydrate metabolism, protein catabolism, blood electrolyte levels, and behavior. They include glucocorticoids and mineralocorticoids.

Genes annotated directly (1):
- SOX30 (SRY-box transcription factor 30): involved in, IEA

Further genes annotated to more specific terms (33):
- A0A1D5RF97
- AKR1C1 (aldo-keto reductase family 1, member C1 (dihydrodiol dehydrogenase 1; 20-alpha (3-alpha)-hydroxysteroid dehydrogenase))
- ANXA1 (annexin A1)
- CALCR (calcitonin receptor)
- CASP9 (caspase 9)
- GHRHR (growth hormone releasing hormone receptor)
- GOT1 (glutamic-oxaloacetic transaminase 1)
- GPER1 (G protein-coupled estrogen receptor 1)
- GSK3B (glycogen synthase kinase 3 beta)
- HNRNPU (heterogeneous nuclear ribonucleoprotein U)
- IL10 (interleukin 10)
- IL1RN (interleukin 1 receptor antagonist)
- IL6 (interleukin 6)
- KLF9 (KLF transcription factor 9)
- LOC711440 (aldo-keto reductase family 1 member C3)
- NEUROD1 (neuronal differentiation 1)
- NR3C1 (nuclear receptor subfamily 3 group C member 1)
- PCK1 (phosphoenolpyruvate carboxykinase 1)
- PCK2 (phosphoenolpyruvate carboxykinase 2, mitochondrial)
- REST (RE1 silencing transcription factor)
- SLC12A3 (solute carrier family 12 member 3)
- SLIT2 (slit guidance ligand 2)
- SLIT3 (slit guidance ligand 3)
- SSTR2 (somatostatin receptor 2)
- SSTR4 (somatostatin receptor 4)
- SSTR5 (somatostatin receptor 5)
- STK39 (serine/threonine kinase 39)
- TFAP4 (transcription factor AP-4)
- TNF (tumor necrosis factor)
- WNK4 (WNK lysine deficient protein kinase 4)
- ZFP36 (ZFP36 ring finger protein)
- ZFP36L1 (ZFP36 ring finger protein like 1)
- ZFP36L2 (ZFP36 ring finger protein like 2)

Identifier: GO:0031960
Synonyms: response to corticosteroid stimulus
Parent terms: is a response to steroid hormone
Child terms with annotated genes: response to glucocorticoid (26); response to mineralocorticoid (5); cellular response to corticosteroid stimulus (20)
